Organism: Danio rerio
Source: Alliance of Genome Resources disease annotations
Evidence codes: IEA electronic annotation

Associated genes (1):
- toe1 (target of EGR1, exonuclease): implicated via orthology, IEA based on TOE1 (Hsa)

Disease: pontocerebellar hypoplasia type 7
A pontocerebellar hypoplasia that is characterized by delayed psychomotor development, hypotonia, gonadal abnormalities and respiratory failure, has material basis in autosomal recessive mutation in the TOE1 gene.
Identifier: DOID:0060276
Synonyms: PCH7
Parent terms: is a pontocerebellar hypoplasia
